PD227415
Homo sapiens, Probes & Drugs

Targets (19):
- ALDH1A1 (aldehyde dehydrogenase 1 family member A1): biochemical pActivity 4.4
- CASP1 (caspase 1): biochemical pActivity 4.5
- CASP3 (caspase 3): biochemical pActivity 4.52
- CASP7 (caspase 7): biochemical pActivity 4.5
- FFP: biochemical pActivity 4.35
- HPGD (15-hydroxyprostaglandin dehydrogenase): biochemical pActivity 4.5
- HSD17B10 (hydroxysteroid 17-beta dehydrogenase 10): biochemical pActivity 4.45
- HTT (huntingtin): biochemical pActivity 4.6
- KDM4E (lysine demethylase 4E): biochemical pActivity 4.5
- LMNA (lamin A/C): biochemical pActivity 4.9
- MAPT (microtubule associated protein tau): biochemical pActivity 4.97
- NPC1 (NPC intracellular cholesterol transporter 1): biochemical pActivity 6.35
- RAB9A (RAB9A, member RAS oncogene family): biochemical pActivity 6.5
- RORC (RAR related orphan receptor C): biochemical pActivity 4.88
- SENP6 (SUMO specific peptidase 6): biochemical pActivity 4.86
- SENP7 (SUMO specific peptidase 7): biochemical pActivity 5.18
- SENP8 (SUMO peptidase family member, NEDD8 specific): biochemical pActivity 4.91
- TDP1 (tyrosyl-DNA phosphodiesterase 1): biochemical pActivity 5.5
- TP53 (tumor protein p53): biochemical pActivity 4.95
